Signature: Lymphoma_Cassinelli09_59genes
Species: Homo sapiens
Database: GeneSigDB
Description: Table 3b Fifty-nine down-regulated probes in KMS11 upon 24h RPI-1-treatment  ordered by gene name
Tissue: Lymphoma
Study organism: Human
Platform: affy_U133A
Source paper: PMID 19555670, Table3b1

Genes (53):
ALDOA, BCLAF1, BIK, BZW2, CDC25A, CHRNA5, CRYBB1, DDX31, DKC1, EIF3C, EMC1, EXOSC4, FABP5P11, FASTKD4, FGFR3, GALNT14, GPI, HSP90B1, HSPD1, HSPE1, IARS1, IPO5, KCNN3, ME2, MECR,
MYC, NCLN, NCOA3, NME1-NME2, NPM1, PAICS, PYGB, RAD54L2, RITA1, RP11-1280I22.1, RP11-298C3.2, RRP12, RRP7A, RRP9, SCD, SNORA67, SNORD14C, SNORD14E, SNRPF, SORD, SRM, SRSF1, SRSF2, SRSF3, SRSF7,
TEAD4, TNFRSF17, UCK2
